Disease: hyperferritinemia-cataract syndrome
Species: Mus musculus
Database: Alliance of Genome Resources disease annotations
Description: A syndrome characterized by elevated circulating levels of ferritin without iron overload and early onset cataracts that has material basis in heterozygous mutation in the iron responsive element in the 5-prime noncoding region of FTL on 19q13.33.
Identifier: DOID:0111256
Synonyms: Bonneau-Beaumont syndrome; dominant hyperferritinemia and cataract; hereditary hyperferritinemia-cataract syndrome; hereditary hyperferritinemia with congenital cataracts; HHCS; HRFTC
Parent terms: is a autosomal dominant disease; is a syndrome; is a cataract; is a Hyperferritinemia
Evidence codes: IEA electronic annotation

Associated genes (2):
- Ftl1 (ferritin light polypeptide 1): implicated via orthology, IEA based on FTL (Hsa)
- Ftl2-ps (ferritin light polypeptide 2, pseudogene): implicated via orthology, IEA based on FTL (Hsa)
